FMN binding
Saccharomyces cerevisiae S288C, Gene Ontology annotations

Binding to flavin mono nucleotide. Flavin mono nucleotide (FMN) is the coenzyme or the prosthetic group of various flavoprotein oxidoreductase enzymes.

Identifier: GO:0010181
Synonyms: flavin mononucleotide binding
Parent terms: is a ribonucleotide binding; is a anion binding
Aspect: molecular function
Evidence codes: IBA biological aspect of ancestor; IDA direct assay; IEA electronic annotation

Genes annotated directly (3):
- NCP1 (NADPH--hemoprotein reductase): enables, IEA; IBA
- PDX3 (pyridoxamine-phosphate oxidase PDX3): enables, IDA PMID:26327315; IEA
- TAH18 (NAPDH-dependent diflavin reductase): enables, IEA; IBA

Genes annotated directly: enables, IEA (11):
OSM1, FRD1, YGR017W, PST2, OYE3, YCP4, RFS1, TYW1, GLT1, MET5, OYE2

Genes annotated directly: enables, IBA (4):
VHS3, SIS2, MET10, CAB3
